Organism: Mus musculus (genes given as human orthologs)
Source: Harmonizome dataset Allen Brain Atlas Adult Mouse Brain Tissue Gene Expression Profiles
Set type: tissue
Association: gene-tissue associations by differential expression of gene across tissues
Measurement: gene expression by in situ hybridization

High expression (1641):
CFAP36, PALM2AKAP2, CUBN, LARS1, G2E3, TRIM23, TCEA3, MYRIP, CEACAM19, ZNF469, PIK3R5, EFNB1, RAB5C, SNX13, HIPK3, ZMYND15, GTF2A1, SAMD4B, PIGZ, BATF3, ERCC4, DPH1, SMARCE1, FANCG, FBF1,
TRMT61A, TIMM44, EIF3H, CNR2, CRB2, TAGAP, EIF1AY, CLDN9, METAP2, ARL5C, ZCCHC3, RAB5IF, CD180, PPIC, ZNF292, F7, MRPL40, ASIC4, JMJD4, CLPS, SNAPC4, TMA7, NFS1, TTLL1, PPP1R3C,
ADIPOQ, PPP2CB, VPS53, PDCD4, DLGAP3, DRC4, SSNA1, ARFIP2, DNAJC4, VAPA, ANKRD61, MSL2, CNIH2, GRID1, SLC35D4, WDR33, LRRC59, DISC1, TYW2, UQCC2, BLOC1S2, COX17, ADGRL2, SETD1A, SMARCC2,
PCIF1, DNAAF6, MAP3K10, BRWD3, DDRGK1, SPATA32, EED, HS6ST3, PPFIBP2, DHX57, EXTL1, NAA16, CRPPA, DOLPP1, CELSR2, BLTP3B, TLK1, PPP1R21, VGLL4, ABCF2, ZC3H18, FAT1, METTL23, USP43, RPL7,
KRT24, LRATD1, OPCML, TTC14, SUGCT, ARK2C, BTRC, YPEL4, EIF4EBP1, CLINT1, MBD1, BMP1, RAB11FIP2, COX19, GPR158, ANKS3, EIF4E, ZSCAN30, AGMAT, OR5J2, FOXN2, OSTM1, RAB3GAP2, PEX11G, ITPA,
PEBP1, AMD1, PSEN2, WDR26, SSR4, IFFO1, LRRC41, CHMP7, CD300LD, MGAT2, MORN5, VIRMA, OSCP1, ZNF628, CLK3, DPEP3, CCDC73, DRAP1, SYNPO2L, PPP1R3F, SLITRK5, NCOA1, ZNF830, UTS2R, STARD3,
PRICKLE2, NELFE, GRAMD1B, TMCC2, F10, YPEL3, FAM168B, GLIS1, KCNMB3, CNTN3, RPF2, KDM5A, CBX4, SLC39A1, TBC1D19, WDR12, TXNL4B, SUPT6H, HCAR1, PUM2, DPF1, CD151, LRP11, CLK1, SMNDC1,
LRWD1, CNBD2, MAGI2, TFE3, MBD2, SNW1, ARFGEF3, RILPL2, PMM1, ELOA, TIFAB, SLC35A4, DBX2, PLA2G4E, HMGCL, PRKCB, PDGFD, CTDNEP1, STX6, ASPSCR1, PPP2R1A, HERC3, SEC22A, RNF146, BMF,
ZC3HAV1, STRAP, ZW10, CHKA, IFRD1, YWHAH, ARID4A, CDH26, CPB2, CRY2, TXN2, GSDMA, AMMECR1L, OR11A1, MXD4, FMN2, ADTRP, RELCH, TRAK2, GOLGA2, CASP3, SACK1G, CCNT1, NXT1, SHC2,
RALGAPA1, KRT82, CATSPERZ, SNN, USP10, CYP24A1, PPM1K, C5orf34, BSDC1, RNF145, SZRD1, ADAP1, PPP1R37, PIGK, PRKCSH, SSB, PPIF, SPIRE1, MOB1A, CORO1B, EVC2, TMEM138, PPP1R1A, CRAMP1, ZNF280B,
FYB1, CEP89, MRM3, IPO7, NUDT5, WRAP53, MIB1, SGSM3, TNFRSF19, CSTF3, ZNF239, FAM131B, TCTN2, ZNRF1, TBL1XR1, HNRNPUL2, GIPR, NOAZFP, CD8A, LCN12, LRRC73, LEMD2, RNMT, SOS1, COMMD3,
CDCA8, GIPC1, GMEB1, KCNJ1, POLB, ABCC9, CFAP57, YKT6, TLNRD1, XPO5, WNT11, RAD51, BLM, STARD8, TM4SF5, DARS2, AK1, TNFRSF13C, TMEM132D, MYO9A, ARIH2, GNG3, SEL1L3, HEBP2, UNC50,
CDK11A, FAM193A, SLC4A11, WRAP73, SUMO1, PHRF1, KNSTRN, FBXL19, TRIM44, TTLL7, MSH4, DNAJC17, NQO1, VPS26C, KLHL41, MYLK3, HNRNPF, TOMM22, FANCL, ARHGEF6, PNMT, CLEC5A, CD72, ATP8B2, CHD9,
FAM81B, IFT172, KPNA1, PAK1, ALG6, FAM216A, GID8, TMOD4, UEVLD, CAMSAP2, SOAT2, KPNB1, LRRC4C, GATAD2B, DCTN3, PAK6, TLCD3B, MEDAG, CASC3, LCN10, DPP8, SLC25A51, VKORC1L1, ABCB9, KCTD11,
IL27, NCDN, IKZF5, TRIL, C2orf69, CHAC1, HPGDS, SLPI, RASSF3, CHRM3, IRF2BPL, CAPN5, XPNPEP1, MLLT3, RAB5A, NUDT22, ARHGEF5, UTP14A, KLHL28, USP19, BNIP5, TMEM184C, TMEM120B, PNISR, ENSA,
ZNF879, SLX9, RAB1A, NDRG3, KDM5C, JAZF1, TTYH3, PADI4, UBE2G1, CCR7, SORL1, TMEM106A, PSMB3, EXOSC6, BCL2L1, APBA2, SAE1, MPV17L, FBRSL1, RBM15B, COL9A2, SETD2, CHUK, NAGPA, TECPR2,
SRPK2, GCA, TMEM42, HMBS, MAP9, EMP2, C19orf67, ASXL3, SNX9, SEMA6B, OXSM, DGKE, DENND4C, RBP2, SLC23A2, FAM124A, MDH1, KIAA1191, CYLD, FYRD1, TTLL11, ZNF23, FUCA2, TGIF2, AIP,
FKBP15, GADD45A, RXYLT1, RARS2, ARL15, CFAP276, STAP1, TNNT3, DPCD, DHH, LIG3, GRIA3, BSND, XRCC4, PIP4K2C, ZSWIM8, STAMBP, CD19, NEDD8, FBXO22, RBM5, PPT2, PRR14, APLP2, MCEMP1,
NDUFA7, BRI3, DTX4, MED10, CELF3, MYO1B, MORC2, TSPAN17, SAMD15, GRPR, SKIC8, GAB2, HAO2, PCLAF, PDIA6, EXT2, CAP1, ADRM1, LUC7L2, ROM1, KCNB1, ZBTB45, CDK9, CCNG2, FXR1,
MFSD11, SELENOK, NOS3, OR51F2, SCARB2, C7orf25, OSGIN2, INTU, RD3, HSPA2, RAB6A, PAOX, ZFYVE27, RPS6KA3, CERS5, CLEC1A, DMBT1, ZC3H4, SLITRK1, RBM7, RAB9A, TPI1, SEC16A, DLGAP2, LNPK,
ZMYM5, PCDHB4, CKAP5, CAV2, ANKRD52, BOD1, TAS2R41, WASF3, RAPH1, DR1, MXD1, SNF8, PRKCA, P2RY6, CXorf66, BUD13, PAWR, COQ9, KCTD17, ABI2, FGR, NARS1, EGLN1, MMP16, CSGALNACT1,
BRK1, PSMD2, DNAJC21, MAN2A1, FKRP, CABIN1, ZNF25, ZFP91, OCIAD2, MLLT1, PLS1, ZNF697, FUNDC1, HNF1B, AGXT, CHD5, TMED6, OLFM2, C17orf58, DFFB, TIMM8B, ADORA2B, INTS9, NCOR2, EBF1,
CYTL1, MAD2L2, PNRC2, ARHGAP15, C1QBP, ZFAND4, ANKRD26, UVRAG, LYRM1, SSR2, CAB39, CTU1, TIPE2, ZNF397, CBX6, TCEAL9, UBIAD1, TENT2, RPS26, CMKLR1, LYSET, TBP, P4HB, PWWP2A, COIL,
PACS1, ZWINT, NCAPD2, PROKR1, PANK1, UNC45A, APBB3, MICOS10, CALHM6, SSPN, ACSM3, ATRX, TAF7L, TERF1, ADGRG2, TUBGCP2, CLEC4F, TPPP, RFLNB, TREM2, DYM, FBN2, CDC14A, ORC6, TMPO,
UCHL5, MAP6, TPR, BTAF1, SDCCAG8, COMMD10, PDCD1LG2, IGFN1, DNAJC8, EEA1, METTL3, ADRA1D, GABRA1, DNAJA1, RAB12, ZNF446, HOXB2, MEP1A, NSL1, ADAMTS8, NFATC4, PKDREJ, INSYN1, OTUD6A, NOB1,
PRICKLE3, KIFC1, CHRND, RAD52, CABLES1, KLHDC1, DYRK1B, H2BC4, INSIG2, STK25, JSRP1, DNAJB13, DENND4A, PRELID2, RNF25, LTB, QTRT1, TRAM1L1, MGARP, KLF12, OCRL, LRRTM3, CREB3L4, CTNND2, GRIN2A,
TLCD3A, LYPD4, KLHDC8A, HLX, ASAH1, KLF10, SPIN1, FBH1, DUOXA2, GGT6, XKR5, SRSF6, HMGCLL1, SPATA2L, ABCB11, C8G, PNPLA7, TMBIM4, B2M, PEX2, RBM34, BRPF3, SMTNL1, EFCAB6, ITGBL1,
MPRIP, FBXO21, PSTPIP1, EPOR, EYA4, PCSK2, TEP1, PCDHB14, UBP1, FEZF2, MTERF4, GOT1L1, GJA8, IGSF8, HERC4, CGGBP1, UBR3, CST5, DNAJC13, ARL5A, PHF8, ACAP1, COCH, HECW2, CDC27,
SRP68, SUSD4, MAN1A2, WWC1, EP300, ARHGAP32, DLG4, MED1, BFSP1, TP53INP1, NEK6, PLK5, TRIM11, BMP4, TUBGCP5, PYROXD1, CCR9, EZH2, LNPEP, DSN1, IL13, POLR3D, SYNC, PCDHB15, GNG10,
POC1A, CTRB2, PTPN13, PRSS36, SV2B, CNOT7, DNTTIP2, UPF1, SNX18, CALML5, ZNF334, PSMD3, ART3, FUT1, SH3PXD2A, DBNDD2, MAK16, ZNF771, RICTOR, IER5L, PDHX, BCL7C, SPOP, RSF1, AGO2,
DAB2, ITSN2, CABP5, ARNT, UBE4B, LSM6, SRPRA, FGF8, AGR3, DLAT, ABTB1, CA5A, TBCD, MMP12, GLOD4, PTRH1, PITX3, LDHC, MRPL48, NDUFS3, PDK1, RPP25, RNASEH1, SAPCD2, GLP2R,
GNL3, ERG, KCTD16, SLC16A5, SLC9A9, PHYHIP, MIMS2, TMEM151A, SMC4, KRT77, CUEDC1, LGALS4, MRPS17, CCKAR, CRYBB1, PLD4, MINDY1, CNOT10, SLC19A2, TMEM117, CD80, EPOP, ATP6V1B2, TFAP2C, NECTIN4,
PIH1D1, FOXK1, SNRNP35, TMEM109, RING1, CXCR6, ELL, MRPS5, FYN, STAG2, DHRS3, VCP, FAM167B, PPP2R5E, PAPSS2, XAB2, BAZ1B, GIMAP8, ZNF12, POLD2, GAB3, MAN2A2, DLG5, OR4N5, RHBDF1,
IL1RAPL2, DPY19L1, ZBTB22, YWHAZ, LIMCH1, CNOT2, COPS6, TFAP2D, GATB, IMP3, SPRY2, RBBP4, DTX3L, SLC30A4, GADL1, MON1B, PCK2, ADORA1, ADGRB1, ATG4C, TFDP1, RDH12, TCOF1, TMEM68, TRIM45,
SMAGP, HIRA, ZNF777, FGA, CASP7, LRRC66, RRP15, LMBRD1, BEGAIN, BRAP, EPS8L3, DDX54, BAZ2A, LOC101928220, SCYL2, CSNK2A1, GSC2, TRUB2, TMEM119, GIGYF1, AP1AR, TMEM106B, ANKRD27, C9orf78, SNX7,
MCMDC2, PSRC1, PLA2G4B, YTHDF1, NUDT16L1, QRICH1, ARHGEF2, DTNB, CBFA2T2, GNB1, POFUT3, CHD8, HOXB3, NECTIN3, ASGR1, ZNF407, KRABD3, MMRN2, ITGAM, PCID2, LYZL4, UBE2R2, ARHGEF7, PPP1R10, METTL25B,
CFAP53, SLC39A4, LILRB3, MSR1, KCNN4, VASN, HOXB1, KSR1, TMEM38A, EMC4, EPB41L2, IFT56, SLC12A5, DNA2, TTC23, RNF138, CDK10, HDAC4, SPSB3, AGER, RORB, OVOS2P, SNAPC1, RTN4RL1, TAL2,
ZDHHC8, NPDC1, GPA33, KPNA6, ZNF585A, TPRG1L, MYO9B, FRRS1L, PHYHIPL, NETO2, BLOC1S1, MRPL37, INHA, TMEM131, C3orf70, CDK6, ERP27, TINAGL1, GTF2H4, PHOSPHO2, BBIP1, CYREN, TUT1, KCNQ2, CENPH,
SEC14L2, BANP, TP53I11, LACTB, PTPN6, CDCA4, DCTN6, NECTIN1, DYNLT4, SLC71A2, QKI, HABP2, CDCA2, CEBPE, FAM32A, BRF1, MAPK11, LRRC32, NUAK1, P2RX1, REN, HK3, RITA1, TMEM221, SPECC1L,
PPP4R2, CIC, ACVR1C, LETM2, REG3A, ZNF180, F13B, ARHGAP9, CCDC117, NOL3, HOXC11, AIPL1, MRAS, LPP, SGMS2, SUSD3, CLIP1, RSPH4A, LDLRAD4, UBE2J1, TGM4, AGO3, NME7, SPCS1, ESM1,
MYO18A, OTUD7B, HPDL, MYBPHL, CYP2C8, CCHCR1, TRIM54, MRPL21, SLC26A8, HSF2BP, GAPDHS, ARHGDIB, ADPGK, ACAD10, RMI1, ARFGAP3, CELA2A, TVP23B, SPACA4, SACK1F, TOP2B, GRIK5, ULK4, AFAP1L1, ODAPH,
NXN, AKAP1, PITX1, RPS27L, FBXW7, GOPC, PRX, KCNMA1, AZGP1, PRELID3A, CREM, MED29, TONSL, ADCYAP1R1, NEIL3, MBD3, SMAD3, KDM4C, SRFBP1, GPR160, C6orf47, PCSK9, ST6GALNAC4, LYAR, KCNH3,
DCAF12, IRF2, OSGEP, DIS3L2, CCNB3, DCAF5, SRM, ZCCHC24, NSRP1, TBC1D7, MAPK4, PRRX1, GUCY1A1, MATN3, IL23A, NR1I3, DNASE2B, AKR1C4, TMEM150C, TNN, SNAI1, TXLNB, TBXT, CLK2, POLL,
FKBP2, REPS2, FBXO4, PGAP3, PDCD10, RGS7BP, CCIN, KLK8, VNN1, TMEM86A, SPP2, TTC8, SLC22A17, RNF38, NAT14, DYRK2, KAT7, MOB1B, MYSM1, GPR18, SIK2, HSPA4, LRRC2, SEMA4B, NOTCH4,
MNX1, DNASE1L1, ANXA7, FGF1, TG, ULBP1, ZNF76, BKGD, HMGXB3, FBXL21P, LGI1, MRPL36, LRRC52, ICA1L, FAM110D, SPATA31F1, RPL22, KLHL2, EDEM2, MFAP1, SEC24C, PSMB10, PLOD2, PPM1G, SLC12A6,
PDIA2, LY6E, UBL4A, TAF3, RDH16, OTUB2, CD40, DLGAP1, LRTM1, PTGIS, SH3BGRL3, PCNP, BIN3, CDH20, AVEN, MAB21L3, CCDC88A, MYOG, TRAPPC1, ALG3, LRRC8B, NAA20, CLEC18B, FERRY3, MYO3B,
HGS, SH2D4B, FBXO31, POLR2C, SLC25A10, DIO2, ARHGAP10, ABCD2, ABHD14A, AGA, RSPH6A, PDE8B, GPR85, GNL2, ZNF639, HCFC2, CRTAM, GIMAP4, HAX1, STUB1, PUDP, KRTCAP3, BBOX1, PLEKHA4, PKHD1,
UGT2A1, PTPRJ, CAMKK1, GON4L, SPATA25, SRMS, CER1, POP5, CHGB, CIMAP1C, CYSLTR2, PDZRN3, JDP2, HIF1A, MCOLN3, AGO1, NALCN, PPARG, SLC10A3, SAG, RASEF, PPT1, NDFIP2, LOC101929327, ABL1,
KRT36, PTCD2, KIAA1549L, SUMO3, LSM1, SHB, AMZ1, OR51T1, NSMCE4A, EFL1, TTBK1, FOXP3, PTGIR, PIGC, ZNF507, TES, MARS1, TSSK3, ADAD1, SLC68A1, ADIPOR1, XTBD1, BOLL, RNF166, GNPTAB,
SDR42E1, PCDHA9, C1QA, GDAP1L1, PHF12, RNF144A, GTSE1, TMEM196, STAT4, INHBE, IER3, STUM, GINS1, TDRD5, THRB, GUCY1A2, TRRAP, TCEAL5, TOP1, NWD2, NUBP1, GCC2, C10orf62, DMAC1, ARHGEF39,
PHTF2, EDN2, AKIRIN1, CNOT4, ZBTB34, KLK5, GATAD2A, TESK1, LAT2, GPR146, ECM1, UNC119B, MCCC1, VPS37C, MTREX, FHIP2A, RPP25L, KPTN, CACNG3, RGS4, SLC60A1, TMEM234, CACNA2D1, KIF22, COPG1,
RPS6KB2, TNR, KLHL26, VPS13B, SPATS2L, ZIC3, TAS2R13, WASHC1, MCTS1, RAD18, FBXL9P, PHACTR1, PSME3IP1, VPS9D1, TRAF3, MRPL18, NFIA, UBXN11, BLOC1S4, MARCHF9, SDF2L1, MYBPH, SPAG7, LTK, LRRIQ1,
C11orf86, OR4D6, ZNF319, DBT, C1QTNF9B, SLC7A5, C4orf50, CTCF, IMMP2L, KBTBD11, TOR3A, CHAC2, MMADHC, GPR137C, IL12B, AP5Z1, OGG1, SVIL, H2BC17, QPCTL, PRKD3, YIPF6, VIP, HECTD2, LINS1,
SFRP4, ARHGAP19, SLC34A2, ROBO3, CNTF, MMP3, TRIML1, HEY1, OTUD4, TNRC18, BPGM, LGALS12, NOC4L, WDR48, HOXA6, USP15, RNF168, JMJD1C, CBLN2, NTRK3, FIBCD1, TAX1BP3, CCDC9B, DAPP1, ENC1,
ASRGL1, LLGL2, UCP1, RNF151, ZNF436, PRDM6, FAM171A1, SLC75A1, ANPEP, RHOBTB2, PYGO1, LIN52, ADAMTS20, GTF2F2, ATG3, PLXNA3, PROK2, LARP4B, EPAS1, TRMT2A, UPK3B, DMGDH, TMEM177, SRL, POMGNT2,
SIRT7, ZNF365, DCBLD2, CHRAC1, ZBED3, ZBTB48, GTF3C5, HELZ, ACVR1B, POLR3H, PDGFA, HTR3A, TOMM40, RHBDL1, PRRG3, TMED5, FIBIN, PPAT, GPR20, PXMP2, TMEM60, ADAM7, MAPK8, TRPM8, BAZ1A,
MBNL3, MYOCD, ANKRD12, WWC2, PRSS16, VWC2, NRAS, GTSF1, KYAT3, KIF26A, LIMD2, CTPS2, FAM167A, CFAP20, RSBN1, ZNF282, IL6, TARDBP, ALKBH8, TRAPPC6A, ACP3, SLITRK3, VPS26B, PREX1, ABHD15,
VPS8, CLIP2, NECTIN2, ADRB1, AMOTL2, MLIP, ATG9A, XCL1, RNF214, PCDHB3, SOX18, IFIT1B, GPR143, DAAM1, GSTK1, ZNF277, CATSPER3, USP31, TPK1, SLC16A7, TTPAL, SNAI3, CLMP, XRN2, SIM2,
CCDC166, KDM4B, SLC13A1, PAF1, NKAPL, PRPF38B, CIMIP6, CLDN14, TRA2A, GPR45, GALNT7, STON2, LARP1, NAF1, APOB, CFAP20DC, HMX2, WNT3A, PLK4, ICA1, HSF1, LMTK2, CHD1, CCL5, ADGRL1,
FOXO3, SPRY4, POF1B, DAPK3, NHERF2, PIM3, CHST9, NMI, RP2, UBL7, KIAA0513, CCL2, MLEC, ASF1A, ELK3, CAPN3, CCDC9, VSTM2B, RASAL3, JAK3, H2BC18, INPP4A, ATXN7L2, UGT1A3, NT5E,
CYP11A1, VPS52, FKBP5, EHHADH, NFKBIE, ZC3H14, SESN2, KRT75, ELOVL4, WFDC1, MPP2, MYO3A, TWNK, FGL1, CDC40, KRT39, RCSD1, VPS26A, CADM2, SEL1L, GP6, ITPRIPL2, INA, CAND2, MOGS,
DNHD1, ARPP19, ABHD2, RHBDD1, ZC3H12A, MPIG6B, GRIP2, SLC13A5, GAMT, SART1, TREH, PCDHA10, PIAS4, NLRP3, LKAAEAR1, POMK, LRCH1, ATG12, DDX19A, CREB1, CIRBP, PTGES, PGBD1, DUSP9, CMSS1,
BGN, PGLS, TLE3, OR1L6, CDC6, RUFY1, SEPHS1, ARHGAP26, SLC5A6, HKDC1, CCDC14, CBLB, DNAH5, DOCK2, HAUS2, B4GALT3, SLC44A3, HSD17B14, LRFN4, KALRN, LRFN5, SBNO1, PDSS2, WASF2, SLITRK4,
PURG, CDK17, GATA6, PLA2G3, DRC10, GSG1L, GART, FKBP14, SEC13, NFKBIL1, SERTAD3, PARP14, TGS1, GABPB2, LRRC56, ZFP82, LYPD8, ATG4A, UBE2Q1, GCC1, TMEM263, TMEM121B, LCOR, COG4, HTRA3,
TFAM, ASGR2, PRR16, LMCD1, EXTL3, LRG1, MFAP5, PI4K2A, POP1, BTF3L4, MYADML2, RANBP10, ACAP2, ADCK2, THRAP3, HLF, MOCS2, INPP5E, SH3BP4, TTLL9, SHISA2, LIMD1, SLC66A1, RGS18, FAM124B,
CFAP74, NUDT14, CYRIB, ERCC1, DDN, CHMP6, BORCS7, EPG5, GRAMD1A, F13A1, ADAM32, ANXA11, VEZF1, PDP1, CSAD, SLC15A1

Set: Primary somatosensory area, unassigned, layer 1
